Organism: Homo sapiens
Source: ChIP-Atlas target genes
Method: ChIP-seq peaks within 5 kb of the transcription start site, averaged over public experiments; at most 1,000 genes are listed

Genes ranked by mean peak score (370):
MTRNR2L1, WDR74, NPAS4, POLDIP3, ZC3H10, RPL41, DUX4, PTPN6, C12orf57, FRG2C, GTPBP6, H2AZ1, DNAJB14, TMEM107, H2BC4, H2AC6, H4C11, NKX1-1, EGR1, DNAJB4, SCAMP3, H2BC5, H1-4, VPS52, RPS18,
B3GALT4, HTR5A, H4C8, H4C5, GSTA4, SNAPC5, SUMF2, MTRNR2L2, MSH3, H1-2, DHFR, PDE4A, RPL17-C18orf32, RPL17, C18orf32, SMIM29, RCC1, POU2F3, H2AC16, H1-5, H2BC11, H2AC11, MPDU1, LOC100996842, CD68,
KRABD2, FAM24A, RPS11, RPL13A, H1-3, FRG2, IQSEC3, COPS6, H4C6, UBC, SIRT4, RAD23A, H2BC8, H2AC8, UBE2M, CHMP2A, MSH4, H3C15, H3C14, H2AC19, H2AC18, RPL13, H2BC12, H2AC12, TMSB4X,
SLC3A2, H3C13, H2BC18, TUBB, H4C16, H2AJ, PEX39, H3C6, PHF23, DVL2, SYCE2, H4C3, H1-6, SPHK2, RPL18, SACK1E, OSGIN1, POLG2, H4C2, H4C1, RPS2, NDUFB10, LOC102724652, CRYAA, SCRIB,
CHD2, TTI2, RPS23, ATP6AP1L, XKR7, COL23A1, UCKL1, HPCA, TTYH2, RPL10, BMAL1, H4C4, H2BC6, INSM2, H4C12, VEZF1, H2BC15, H2AC15, H4C13, H3C11, H4C9, CPLX2, PARP2, CD24, NRAS,
P4HB, CCN1, NAT10, SCFD1, RPS29, CUL7, SLC35B2, H3C8, H2BC10, RAB37, PHF1, RNF225, CD79A, H3C12, H2BC17, H2AC17, SYNRG, TAF1D, BKGD, STX10, RPS28, NDUFA7, IER2, HMGA1, NOLC1,
HBQ1, HBA1, ATF4, ATAT1, H2BC21, H2AC21, H2AC20, PPP5D1P, CALM3, PPP6R3, MPV17, ID3, RPL15, NKIRAS1, EXOSC6, ABCA7, SGSM3, ZNF34, RPL8, CCN2, TPM1, ACP4, MRPS18B, CDON, GAPDH,
C5orf24, KIF27, CCDC34, UBE3C, RPF1, SETD5, ARID4A, H4C7, H3C7, H2BC9, AP2A2, ENOSF1, H3C2, H2AC4, NUF2, PABPN1, MTRNR2L8, MDC1, STAG1, SPAAR, H3C10, H2BC14, H2AC14, CXorf38, CHD8,
TDRD7, TPGS2, IDH3B, DNMT3A, PPFIA4, HOMER1, DCP1A, CUL9, ALKBH3, NEK10, MEMO1, SECISBP2, BAIAP2, NTSR2, YPEL4, GRAMD2A, POMZP3, CPXM1, TCERG1, MRPS28, SF3A3, OPRM1, WNT3, LENG9, TMEM230,
PRLHR, ASCC1, ANAPC16, RABL6, ADARB1, GTF2A1, ZBTB37, DAPK3, CAP1, SST, PSMG1, RPLP1, FRA10AC1, CALM1, ANO10, ABHD5, NDST2, HUS1, DYRK4, CABIN1, RSRP1, CCAR2, C8orf58, SLCO4C1, PBLD,
HNRNPH3, TXNDC15, PPIA, PKN3, GPANK1, C6orf47, APOM, AKAP8, XXYLT1, TULP3, NSG2, MTHFD2, AGO3, PYGO2, LOC101928120, ABCB6, SNAPC4, H3-3B, GOLGA6D, DNAJC9, ABCF3, ZBTB9, TBK1, GPR75-ASB3, GPR75,
FAM53C, CDC25C, MDP1, DYRK1B, CHMP4A, TSPAN31, IMPDH2, DYNC1LI2, AGAP2, AARS2, MCCD1, MTRFR, CEMP1, ZNF850, SLC25A11, RNF167, PFN1, CRYBG1, NR3C1, GCN1, DPY19L4, CCDC97, MYL6, CD320, MCOLN1,
RSPH10B2, RSPH10B, RPL36A-HNRNPH2, RPL36A, BTK, ARPC3, SMG7, KLHL12, TTLL3, SSTR1, PIP4K2B, TPD52L1, KDM4A, TOM1, H2BC13, H2AC13, SRSF7, MIEN1, FAM131A, ZNF484, TSSC4, KTI12, DNAH10, IRF9, STRADA,
NEUROD4, P2RY11, MAZ, SELENOH, EDC4, TRIM37, TFDP1, SMN2, SMN1, RRM1, TEKT2, SF3B6, FAM228B, ADSS1, ADPRS, GTF2IRD2B, TRDMT1, GPR137, MOV10, ZNF19, MTF2, CELSR3, TOMM40, GCFC2, SLC39A1,
CRTC2, VPS28, TAF2, NANOS1, CHEK1, SLC35A3, SLC35A2, PCIF1, ZNF609, ST3GAL3, ARHGEF35, ANKRD12, WRNIP1, MYLK4, DDAH2, CSKMT, C11orf98, POFUT4, SRCAP, LOC730183

Factor: PRRX2 (paired related homeobox 2)
